Organism: Mus musculus
Source: Alliance of Genome Resources curated wild-type expression
Aspect: anatomical structure

Genes expressed here (2):
- Prph (peripherin): (TS21, immunohistochemistry) PMID:24052814
- Nefm (neurofilament, medium polypeptide): (TS21, immunohistochemistry) PMID:21156168; (TS20, immunohistochemistry) PMID:21156168; 1 more

Structure: radial nerve
Identifier: EMAPA:17278
Parent terms: is a peripheral nerve; part of brachial plexus
